Kdm4a (lysine (K)-specific demethylase 4A) (part 1 of 2)
Mus musculus, TFLink, small- and large-scale evidence

Targets (4189):
1700001O22Rik, 1700020L13Rik, 1700064H15Rik, 1810010H24Rik, 1810024B03Rik, 1810062G17Rik, 2010315B03Rik, 2210418O10Rik, 2310057M21Rik, 2310061I04Rik, 2410002F23Rik, 2610021A01Rik, 2610042L04Rik, 2700049A03Rik, 2810021J22Rik, 3110070M22Rik, 3300002I08Rik, 4833439L19Rik, 4930404H24Rik, 4930503L19Rik, 4930522L14Rik, 4930550C14Rik, 4930558K02Rik, 4933424G06Rik, 4933427D14Rik,
5730522E02Rik, 5730596B20Rik, 6430550D23Rik, 6820408C15Rik, 9130213A22Rik, 9530068E07Rik, A130057D12Rik, A330017A19Rik, A530084C06Rik, A830005F24Rik, A930002H24Rik, A930033H14Rik, Aaas, Aacs, Aagab, Aamdc, Aar2, Aars1, Abca5, Abcb10, Abcb4, Abcc5, Abcc8, Abcf1, Abcf3,
Abcg2, Abhd10, Abhd17a, Abhd4, Abl1, Abl2, Ablim1, Ablim2, Abracl, Acaa1a, Acaa2, Acaca, Acacb, Acad10, Acad11, Acad9, Acap3, Acat2, Acbd3, Acbd4, Accs, Acox3, Acp1, Acp2, Acsl1,
Actl6a, Actn1, Actr1b, Actr3b, Actr5, Actr6, Acvr1b, Acvr2b, Acyp2, Adam10, Adam15, Adam18, Adam3, Adam33, Adam5, Adamts1, Adap2, Adarb1, Adat2, Adck5, Adcy9, Add1, Add3, Adgre1, Adgrg6,
Adgrl1, Adgrl2, Adh5, Adnp, Ado, Adpgk, Adsl, Aebp2, Aen, Aff1, Aff4, Afg3l2, Agbl5, Ager, Agfg1, Agfg2, Aggf1, Agk, Agl, Ago3, Agpat4, Agtpbp1, Agtrap, Ahcyl1, Ahcyl2,
Ahi1, Ahsa2, AI987944, Aif1l, Aifm2, Aig1, Aire, Ak4, Ak9, Akain1, Akap1, Akap11, Akap13, Akap17b, Akap9, Akirin1, Akirin2, Akr1c12, Akr7a5, Akt3, Alcam, Aldh18a1, Aldh1a2, Aldh1l2, Aldh3a2,
Aldh4a1, Aldh9a1, Alg1, Alg10, Alg11, Alg13, Alg2, Alg3, Alg5, Alg6, Alg9, Alkbh3, Alkbh6, Alkbh7, Als2, Alyref, Amdhd1, Amer1, Amfr, Amotl2, Amz2, Anapc1, Anapc10, Anapc15, Anapc2,
Anapc7, Ankef1, Ankhd1, Ankib1, Ankrd13b, Ankrd13c, Ankrd24, Ankrd27, Ankrd28, Ankrd37, Ankrd42, Ankrd46, Ankrd50, Ankrd54, Anks6, Ano10, Ano6, Anp32a, Antxr2, Anxa4, Anxa5, Ap1g1, Ap1s1, Ap1s3, Ap2a2,
Ap3b1, Ap3m1, Ap5m1, Ap5s1, Apaf1, Apba1, Apbb1, Apbb1ip, Apc, Apcdd1, Apex1, Aph1c, Apip, Aplp1, Aplp2, App, Appl1, Aqr, Arcn1, Areg, Arf1, Arfgef2, Arfip2, Arhgap1, Arhgap11a,
Arhgap12, Arhgap26, Arhgap29, Arhgap35, Arhgap39, Arhgap4, Arhgdia, Arhgdig, Arhgef10, Arhgef11, Arhgef17, Arhgef2, Arhgef3, Arid3b, Arid5a, Arih1, Ark2n, Arl1, Arl15, Arl2, Arl4a, Arl4d, Arl5a, Arl5b, Arl6,
Arl8b, Armc1, Armc10, Armc2, Armc6, Armc9, Armcx5, Armh1, Arnt, Arpc1a, Arpc2, Arpc5, Arpp19, Arrdc3, Art3, Art5, Arv1, Asah1, Asap1, Asap2, Asap3, Asb1, Asb15, Asb7, Asb8,
Asf1b, Asic3, Asl, Asnsd1, Asphd1, Asphd2, Aste1, Asz1, Atad1, Atad2, Atad3a, Ate1, Atf7, Atg16l2, Atg3, Atg4a, Atg4c, Atg5, Atl3, Atn1, Atosa, Atosb, Atp13a2, Atp13a3, Atp1b1,
Atp1b2, Atp2a2, Atp2a3, Atp2b1, Atp2c1, Atp5f1c, Atp5if1, Atp5mc1, Atp5me, Atp5mj, Atp5pd, Atp6v0b, Atp6v1b2, Atp6v1h, Atp7b, Atp8a1, Atp8b2, Atp9a, Atpaf1, Atpaf2, Atpsckmt, Atrn, Atxn2l, Atxn7l2, AU040320,
Auh, Aurka, Auts2, Aven, AW146154, Azin2, B230217C12Rik, B230307C23Rik, B3galnt2, B3galt1, B3gnt7, B4galnt3, B4galt4, B4galt7, B9d1, Bag4, Bag5, Baiap2, Baiap2l1, Bambi, Banf1, Batf2, Bbc3, Bbof1, Bbs10,
Bbs12, Bbs4, Bbs5, Bbs7, Bbx, BC051142, Bcar3, Bcat1, Bccip, Bcdin3d, Bckdk, Bcl11a, Bcl11b, Bcl2, Bcl2l1, Bcl2l13, Bcl7b, Bcl7c, Bdh1, Bdnf, Becn1, Bend3, Bet1, Bicd1, Bik,
Bivm, Blmh, Bloc1s1, Bloc1s4, Bloc1s5, Bloc1s6, Bltp1, Bltp3a, Blzf1, Bmal1, Bmal2, Bmp8a, Bmpr1a, Bmpr2, Bms1, Bnc2, Bnip1, Bod1, Bok, Boll, Borcs5, Bpgm, Braf, Brap, Brd4,
Brd7, Brd9, Bri3, Brk1, Brme1, Brms1, Bsn, Bspry, Btbd1, Btbd10, Btbd7, Btbd8, Btbd9, Btf3, Btg1, Btg3, Btrc, Bud23, Bud31, Bzw1, C1galt1, C2cd4c, Ca7, Cab39, Cab39l,
Cabp7, Cabyr, Cacna1a, Cacna1b, Cacna1d, Cacnb3, Cacybp, Cad, Cadm1, Cadm2, Calcoco1, Calm1, Calm2, Calm3, Calu, Camk1d, Camk2d, Camkmt, Caml, Camsap1, Camta1, Cand1, Capn10, Caprin2, Card10,
Cars1, Casc3, Caskin1, Casp2, Casp3, Casp6, Casp9, Castor1, Catspere2, Catsperg1, Cav2, Cbfb, Cbl, Cbll1, Cbln1, Cbln2, Cbs, Cbx1, Cbx2, Cbx7, Cbx8, Cby1, Cc2d1a, Cc2d1b, Ccar1,
Ccar2, Ccbe1, Ccdc107, Ccdc116, Ccdc117, Ccdc122, Ccdc127, Ccdc134, Ccdc148, Ccdc15, Ccdc157, Ccdc158, Ccdc163, Ccdc17, Ccdc174, Ccdc18, Ccdc191, Ccdc25, Ccdc28a, Ccdc30, Ccdc34, Ccdc38, Ccdc39, Ccdc40, Ccdc43,
Ccdc57, Ccdc59, Ccdc62, Ccdc66, Ccdc71, Ccdc71l, Ccdc85a, Ccdc85b, Ccdc85c, Ccdc86, Ccdc9, Ccdc91, Ccdc92, Ccdc93, Ccer2, Cchcr1, Ccna2, Ccnd3, Ccne2, Ccnf, Ccng2, Ccnh, Ccnjl, Ccnt2, Ccnyl1,
Ccs, Cct4, Cct5, Cct8, Cd200, Cd2ap, Cd2bp2, Cd40, Cd55b, Cd59b, Cd81, Cd82, Cdan1, Cdc123, Cdc14a, Cdc14b, Cdc16, Cdc20, Cdc20b, Cdc25a, Cdc27, Cdc42bpa, Cdc42bpb, Cdc42ep2, Cdc42ep3,
Cdc42se1, Cdc42se2, Cdc5l, Cdc7, Cdca2, Cdca7l, Cdh1, Cdh2, Cdin1, Cdip1, Cdipt, Cdiptos, Cdk10, Cdk11b, Cdk14, Cdk2ap1, Cdk5, Cdk5rap1, Cdk5rap2, Cdkal1, Cdkl2, Cdkl5, Cdkn1c, Cdkn2a, Cdkn2b,
Cdon, Cdr2, Cdv3, Cdyl, Cdyl2, Cebpzos, Celf6, Celsr1, Celsr2, Cemip, Cenpb, Cenpf, Cenpk, Cenpm, Cenpq, Cenpu, Cenpv, Cenpx, Cep104, Cep112, Cep162, Cep170, Cep19, Cep192, Cep20,
Cep250, Cep290, Cep41, Cep44, Cep55, Cep57l1, Cep70, Cep76, Cep78, Cep89, Cep97, Cerkl, Cers6, Cetn4, Cfap119, Cfap20, Cfap206, Cfap221, Cfap298, Cfap299, Cfap300, Cfap36, Cfap410, Cfap57, Cfap58,
Cfap69, Cgas, Cggbp1, Cgrrf1, Chadl, Chaf1b, Champ1, Chchd2l2, Chchd4, Chchd7, Chd6, Chd7, Chd8, Chdh, Chek2, Chfr, Chic2, Chid1, Chka, Chmp1a, Chmp3, Chmp5, Chn2, Chp1, Chpf,
Chpt1, Chtf18, Chuk, Ciapin1, Ciart, Cib1, Cic, Cidea, Cilk1, Cilp2, Cimap3, Cited2, Cited4, Ciz1, Ckap2l, Ckap4, Clasp1, Clcc1, Clcn2, Clcn3, Clcn4, Clcn7, Clint1, Clk1, Cln8,
Clock, Clpp, Clstn1, Cltb, Cmas, Cmc1, Cmtm6, Cmtm8, Cmtr1, Cmtr2, CN725425, Cnih3, Cnih4, Cnnm3, Cnot7, Cnot8, Cnp, Cnst, Cntd1, Cntnap5b, Coa3, Coa6, Coa7, Cog3, Cog5,
Cog6, Cog7, Coil, Col27a1, Commd10, Commd2, Commd4, Commd6, Commd9, Cop1, Copb2, Cope, Copg2, Cops2, Cops3, Cops4, Cops7a, Cops7b, Cops8, Coq10b, Coq2, Coq8a, Coro1c, Coro6, Cox10,
Cox11, Cox4i1, Cox5a, Cox5b, Cox5b-ps, Cox7a2l, Coxfa4, Coxfa4l3, Cpe, Cpeb2, Cpeb3, Cped1, Cplane1, Cplx3, Cpm, Cpne1, Cpne3, Cpne5, Cpped1, Cpsf3, Cpsf6, Cpt2, Cptp, Cr1l, Cr2,
Cracd, Cracdl, Cracr2b, Cradd, Crat, Crcp, Creb1, Crebrf, Crem, Crhr2, Crip2, Crnkl1, Cry2, Crybg2, Cryl1, Cryz, Cryzl1, Csf2ra, Csgalnact1, Csnk1g3, Csrnp2, Csrp2, Ctdsp2, Ctdspl, Ctdspl2,
Ctnna1, Ctnna3, Ctnnbip1, Ctns, Ctps1, Ctsc, Ctxnd1, Cuedc1, Cul1, Cul3, Cul4a, Cul7, Cuta, Cux1, Cux2, Cwc15, Cwc27, Cwf19l2, Cxcl3, Cxxc4, Cyb561, Cyb561a3, Cyb561d2, Cyb5b, Cyb5d2,
Cyb5r4, Cyb5rl, Cybc1, Cyfip2, Cyld, Cyp1b1, Cyp2u1, Cyp46a1, Cyp51, Cystm1, D3Ertd751e, D5Ertd579e, D630045J12Rik, Dab2, Dab2ip, Dact1, Dad1, Daglb, Dapk2, Daxx, Dbf4, Dbndd2, Dbr1, Dbt, Dcaf10,
Dcaf12, Dcaf17, Dcaf6, Dcaf7, Dcakd, Dclre1a, Dcp1a, Dcp1b, Dcp2, Dctn3, Dctn6, Dcun1d3, Dcun1d4, Dcxr, Ddb2, Ddhd2, Ddx1, Ddx10, Ddx17, Ddx18, Ddx20, Ddx24, Ddx25, Ddx27, Ddx39a,
Ddx46, Ddx49, Ddx52, Deaf1, Decr1, Dennd5b, Dennd6b, Derl3, Desi2, Det1, Deup1, Dffa, Dffb, Dgcr2, Dgcr6, Dgkh, Dgki, Dgkk, Dguok, Dhdds, Dhfr, Dhps, Dhrs13, Dhrs3, Dhrs7,
Dhrs7b, Dhx30, Dhx32, Dhx33, Dhx35, Dhx38, Dhx40, Diablo, Dicer1, Dip2a, Dipk1a, Dis3, Dis3l2, Disc1, Disp1, Dlc1, Dld, Dlec1, Dlg1, Dlgap4, Dll4, Dlx3, Dlx4, Dmac2, Dmac2l,
Dmap1, Dmrt1, Dmtf1, Dmwd, Dmxl2, Dnaaf1, Dnaaf10, Dnaaf19, Dnaaf4, Dnah6, Dnai4, Dnai7, Dnaja4, Dnajb11, Dnajb3, Dnajb5, Dnajb9, Dnajc1, Dnajc12, Dnajc19, Dnajc24, Dnajc27, Dnajc3, Dnajc4, Dnajc7,
Dnajc8, Dnal1, Dnali1, Dnhd1, Dnm1, Dnmt3a, Dnph1, Dnttip1, Dock10, Dock3, Dock4, Dock7, Dock9, Dohh, Dok1, Donson, Dpcd, Dph5, Dpm1, Dpp3, Dpp9, Dpysl2, Dram1, Drc10, Drc2,
Drc3, Dtd2, Dtwd1, Dus1l, Dus2, Dus4l, Dusp1, Dusp10, Dusp12, Dusp13, Dusp14, Dusp15, Dusp16, Dusp2, Dusp22, Dusp3, Dusp7, Dux, Dvl1, Dvl2, Dxo, Dync1h1, Dync1i2, Dynll1, Dynlrb1,
Dynlrb2, Dynlt1, Dynlt2b, Dyrk1b, Dyrk2, Dyrk3, Dzank1, Dzip3, E030030I06Rik, E130114P18Rik, E2f1, E2f7, Eaf2, Ears2, Ebna1bp2, Ece1, Ece2, Eci2, Eef1a1, Eef1akmt3, Eef1akmt4, Eef1d, Eef2k, Eef2kmt, Eeig1,
Eeig2, Efcab12, Efcab14, Efcab3, Efcab6, Efcab7, Efcab9, Efcc1, Efhc1, Efhd2, Efl1, Efna1, Efna2, Efnb2, Efr3a, Eftud2, Egf, Egfl7, Egr1, Egr2, Ehbp1, Eid2b, Eif1, Eif1ad, Eif1b,
Eif2ak1, Eif2ak2, Eif2ak3, Eif2b1, Eif2b2, Eif2b3, Eif2b4, Eif2s1, Eif2s2, Eif3c, Eif3e, Eif3i, Eif3j1, Eif3j2, Eif3l, Eif4a3, Eif4h, Eif6, Elac1, Elac2, Elavl2, Elf2, Ell2, Elmo2, Elmod2,
Elob, Elobl, Elovl2, Elovl4, Elovl5, Elp2, Elp4, Elp6, Emc1, Emc3, Emc6, Emc8, Emc9, Emilin2, Eml6, Enah, Enkd1, Enkur, Eno4, Enox1, Entpd2, Entpd5, Entpd6, Entpd7, Eny2,
Eogt, Epb41, Epb41l4b, Epb41l5, Epc2, Epha7, Ephb3, Ephx4, Epm2a, Epop, Eprs1, Eps8, Eral1, Erbb3, Erc1, Ercc3, Ercc4, Ercc6l2, Ercc8, Erg28, Ergic1, Ergic3, Erh, Eri1, Eri2,
Erlin1, Ermp1, Ero1b, Errfi1, Esco1, Esf1, Espl1, Espn, Esrrg, Etfa, Etfbkmt, Etfdh, Etfrf1, Etnk1, Ets2, Etv1, Etv3, Etv4, Etv5, Eva1b, Eva1c, Evi5, Evi5l, Evl, Exd1,
Exo1, Exoc2, Exoc3, Exoc7, Exoc8, Exosc7, Exosc8, Extl1, Ezr, F2rl2, Faah, Faap24, Fabp5, Fads6, Faf1, Faf2, Fah, Fahd1, Fam114a2, Fam120b, Fam135a, Fam149a, Fam149b, Fam151b, Fam169a,
Fam171a1, Fam171a2, Fam171b, Fam174b, Fam184a, Fam186a, Fam204a, Fam20c, Fam217b, Fam219a, Fam221a, Fam221b, Fam227a, Fam227b, Fam228b, Fam229b, Fam234b, Fam241a, Fam3c, Fam76a, Fam78b, Fam8a1, Fam91a1, Fam98c, Fancc,
Fancd2, Fancl, Fancm, Fank1, Far1, Farp1, Farp2, Fars2, Farsa, Farsb, Fasn, Fastkd1, Fastkd3, Fastkd5, Fbln5, Fbrsl1, Fbxl13, Fbxl17, Fbxl19, Fbxl20, Fbxl6, Fbxo10, Fbxo15, Fbxo2, Fbxo21,
Fbxo25, Fbxo30, Fbxo33, Fbxo4, Fbxo41, Fbxo43, Fbxo44, Fbxo47, Fbxo48, Fbxo9, Fbxw10, Fbxw7, Fbxw8, Fbxw9, Fcf1, Fcgbp, Fcgr3, Fchsd1, Fdx1, Fech, Fem1b, Fem1c, Fermt2, Ferry3, Fgd4,
Fgd6, Fgf16, Fgf9, Fhdc1, Fhip2b, Fhl4, Fhod1, Fhod3, Fibp, Ficd, Fig4, Fign, Fitm2, Fkbp3, Fkrp, Flt1, Flt3, Flvcr1, Flywch2, Fmn1, Fmnl3, Fmr1, Fn3k, Fndc3b, Fnip2,
Fnta, Fos, Fosb, Fosl2, Foxa1, Foxc1, Foxj1, Foxj2, Foxj3, Foxk1, Foxm1, Foxn2, Foxo1, Foxo6, Foxp2, Foxp4, Fpgs, Fpgt, Fra10ac1, Frg2f1, Frmd4a, Frmd5, Frs3, Fryl, Frzb,
Fsd1l, Fsip1, Fstl5, Ftsj3, Fubp3, Furin, Fuz, Fv1, Fxr1, Fyco1, Fyn, Fyttd1, Fzd2, Fzd4, Fzd6, Fzd7, Fzd9, G2e3, Galk2, Galnt10, Galnt11, Galnt12, Galnt2, Galnt4, Galnt6,
Gan, Gar1, Garin3, Garnl3, Gas2, Gas2l1, Gata3, Gata3un, Gatad1, Gatc, Gatm, Gba2, Gbf1, Gbp9, Gcdh, Gcfc2, Gchfr, Gclc, Gclm, Gda, Gdap1, Gde1, Gdf7, Gdi2, Gdpd5,
Gem, Gemin7, Gfer, Ggact, Ggct, Ggcx, Ggn, Ggt7, Ghr, Gimap6, Gins1, Gins4, Gipc1, Gja4, Gkap1, Glcci1, Glce, Gle1, Glipr2, Glis3, Glod4, Glra3, Gls, Gls2, Glt8d1,
Gltp, Gm10306, Gm10644, Gm10715, Gm10717, Gm10718, Gm10719, Gm10720, Gm10722, Gm10941, Gm11042, Gm11168, Gm12258, Gm14393, Gm14403, Gm17535, Gm20449, Gm20532, Gm20695, Gm21738, Gm21974, Gm21981, Gm2237, Gm26620, Gm26938,
Gm26965, Gm27021, Gm27029, Gm28036, Gm28044, Gm28047, Gm28778, Gm2897, Gm29394, Gm2a, Gm3164, Gm3411, Gm3604, Gm37240, Gm37988, Gm42688, Gm43720, Gm44503, Gm49948, Gm5134, Gm5141, Gm527, Gm5468, Gm9922, Gm9925,
Gm9955, Gmpr, Gnao1, Gnaq, Gng10, Gng12, Gng4, Gng5, Gnl1, Gnpda1, Gnpnat1, Gnptab, Golga1, Golga3, Golim4, Golm1, Golm2, Gosr2, Got1, Got2, Gpaa1, Gpalpp1, Gpam, Gpat3, Gpatch1,
Gpatch11, Gpatch2, Gpatch3, Gpatch4, Gpatch8, Gpbp1, Gpbp1l1, Gpc2, Gpcpd1, Gpn1, Gpn3, Gpr107, Gpr137c, Gpr155, Gpr160, Gpr19, Gpr3, Gpr45, Gpr85, Gprasp1, Gps1, Gpsm1, Gpsm2, Gramd2b, Gramd4,
Grap, Grb14, Grhl1, Gria2, Gria3, Grik4, Grin1, Grk2, Grk4, Grk6, Grwd1, Gsap, Gsdme, Gsk3b, Gstk1, Gstm5, Gsto2, Gstp3, Gtf2a1l, Gtf2a2, Gtf2f1, Gtf2f2, Gtf2h1, Gtf2h2, Gtf2h4,
Gtf2h5, Gtf2ird1, Gtf2ird2, Gtf3c1, Gtf3c3, Gtpbp10, Gtpbp3, Gtsf1, Gucd1, Gucy1a2, Guf1, Guk1, Gulp1, Gypc, H2-K1, H2-Q7, H2ac1, H2az2, Hacd1, Hacd2, Hace1, Hacl2, Hadh, Hadha, Hadhb,
Hagh, Haghl, Hars1, Hars2, Haspin, Haus4, Haus5, Hbq1b, Hcn3, Hdac1, Hdac10, Hddc2, Hdhd2, Hdhd5, Heatr1, Heatr3, Heatr6, Heca, Hectd1, Hectd2, Hectd4, Hecw2, Heg1, Hells, Helq,
Helz, Hemk1, Hepacam2, Herc2, Herc3, Hes1, Hexd, Hey2, Hfm1, Hhat, Hibch, Hic2, Higd2a, Hilpda, Hip1, Hipk3, Hirip3, Hivep3, Hjurp, Hk2, Hlcs, Hltf, Hmg20a, Hmga2, Hmgcs1,
Hmgn1, Hmox2, Hnmt, Hnrnpd, Hnrnph3, Hnrnpr, Hoga1, Homer1, Hook1, Hook3, Hoxa1, Hp1bp3, Hpcal1, Hpf1, Hps1, Hps3, Hps5, Hps6, Hpse, Hrh3, Hs2st1, Hsbp1, Hscb, Hsd17b4, Hsd17b7,
Hsdl1, Hsf1, Hsf2, Hsf2bp, Hspa12a, Hspa1b, Hspa4l, Hspbp1, Hspd1, Hspe1, Hspg2, Htatsf1, Htr7, Hus1, Hycc2, Hykk, Hyou1, Ica1l, Icmt, Id4, Idh1, Idi1, Idua, Iffo1, Ifih1,
Ifngr1, Ift25, Ift38, Ift46, Ift52, Ift56, Ift57, Ift70b, Ift74, Ift88, Iftap, Igdcc4, Igfbp4, Ighmbp2, Igsf1, Igsf11, Igsf5, Igsf9, Igtp, Ikbip, Ikbkb, Ikzf2, Ikzf3, Ikzf5, Il17rb,
Il17rd, Il6st, Ilkap, Immp1l, Immp2l, Impa1, Inava, Inca1, Inf2, Ing1, Ing2, Ino80b, Ino80e, Inpp4a, Inpp5e, Inppl1, Insig2, Ints10, Ints11, Ints12, Ints3, Ints8, Intu, Ipo13, Ipo4,
Ipo5, Ipo8, Iqce, Iqch, Iqck, Iqsec1, Irak4, Ireb2, Irf1, Irf2bp1, Irgm2, Irgq, Irs2, Iscu, Isl1, Isoc1, Ist1, Itga2, Itga2b, Itga6, Itga8, Itgal, Itgb1bp1, Itgb3bp, Itgb4,
Itih5, Itpa, Itpr1, Itpr2, Itprip, Itpripl1, Itsn1, Ivd, Jag1, Jakmip3, Jam2, Jam3, Jkamp, Josd2, Jpt2, Jrkl, Jtb, Kank3, Kansl1, Kansl3, Kars1, Kat14, Kat5, Kat6a, Kat6b,
Kat8, Katnal2, Katnb1, Katnip, Kbtbd2, Kbtbd7, Kbtbd8, Kcmf1, Kcnab2, Kcnc1, Kcnc4, Kcng2, Kcng3, Kcnj11, Kcnk6, Kcnmb4, Kcp, Kctd1, Kctd10, Kctd13, Kctd15, Kctd18, Kctd19, Kctd2, Kctd5,
Kctd7, Kctd9, Kdg4, Kdm1a, Kdm3a, Kdm4a, Kdm4c, Kdm8, Kdsr, Khsrp, Kiaa0895, Kiaa1522, Kidins220, Kif18a, Kif1c, Kif20b, Kif24, Kif26b, Kif3a, Kif3c, Kif7, Kif9, Kifap3, Kifbp, Kifc1,
Kirrel1, Klc1, Klc2, Klc3, Klf11, Klf15, Klf3, Klf4, Klf9, Klhdc1, Klhdc10, Klhdc4, Klhdc8b, Klhl10, Klhl12, Klhl15, Klhl18, Klhl20, Klhl22, Klhl24, Klhl25, Klhl26, Klhl32, Klhl36, Klhl8,
Kmt2a, Kmt5b, Knl1, Knstrn, Kntc1, Kpna4, Kpna6, Kpna7, Kptn, Kras, Kremen1, Krit1, Ksr1, Ky, Kyat3, L2hgdh, L3hypdh, L3mbtl3, Lacc1, Lamp1, Lamtor2, Lamtor3, Lancl1, Lancl2, Large2,
Larp1, Larp1b, Larp7, Lars1, Lars2, Las1l, Lbhd2, Lca5, Lck, Lcorl, Lcp1, Ldaf1, Ldha, Ldlrad4, Lef1, Lekr1, Lemd2, Leprotl1, Letm1, Letmd1, Lgals8, Lgalsl, Lhcgr, Lhx2, Lig1,
Lima1, Limk1, Lims1, Lin7b, Lin7c, Lin9, Lins1, Litaf, Llph, Lmbr1, Lmbr1l, Lmbrd1, Lmf1, Lmnb2, Lmo7, Lmtk2, Lmtk3, Lonp2, Loxl3, Lpcat1, Lpcat2, Lpcat3, Lpin2, Lrba, Lrch1,
Lrch4, Lrguk, Lrif1, Lrig2, Lrmda, Lrp12, Lrp6, Lrp8, Lrpap1, Lrr1, Lrrc1, Lrrc14, Lrrc23, Lrrc3, Lrrc34, Lrrc40, Lrrc42, Lrrc45, Lrrc49, Lrrc51, Lrrc61, Lrrc8c, Lrrc8d, Lrrc9, Lrrcc1,
Lrrd1, Lrrfip2, Lrriq3, Lrriq4, Lsamp, Lsm1, Lsm2, Lsm3, Lsm7, Lsr, Ltbp2, Ltbr, LTO1, Ltv1, Luzp1, Luzp2, Ly75, Lyar, Lypd6, Lypla1, Lypla2, Lyplal1, Lyrm1, Lyrm2, Lyrm4,
Lysmd2, Lysmd3, Lysmd4, Lztfl1, Lzts1, Lzts3, Macf1, Macir, Maco1, Macrod2, Mad2l1, Mad2l2, Mafa, Mafb, Mafg, Maged1, Maged2, Magi1, Magi3, Magoh, Magohb, Maip1, Mak, Maml3, Man1a2,
Man1c1, Manbal, Map1a, Map1lc3a, Map1s, Map2k3, Map2k5, Map3k10, Map3k12, Map3k15, Map3k3, Map3k4, Map3k5, Map3k7, Map3k8, Map3k9, Map4k3, Map4k4, Map4k5, Map7, Mapk1, Mapk1ip1, Mapk4, Mapk7, Mapk8,
Mapk8ip1, Mapkbp1, Marchf2, Marchf3, Mark1, Marveld2, Marveld3, Maskbp3, Mast2, Mast4, Mastl, Mbip, Mblac1, Mblac2, Mbnl2, Mboat1, Mbp, Mbtd1, Mcc, Mcm3, Mcm3ap, Mcm4, Mcm8, Mcph1, Mcrip1,
Mcrs1, Mcu, Mcub, Mcur1, Mdfic, Mdh1b, Mdm2, Mdn1, Meaf6, Mecr, Med12, Med19, Med24, Med28, Med31, Med6, Med9, Mef2a, Mef2c, Mef2d, Megf8, Megf9, Meiob, Meis2, Meis3,
Mepce, Met, Metrn, Mettl1, Mettl13, Mettl15, Mettl17, Mettl25, Mettl25b, Mettl26, Mettl27, Mettl3, Mettl5, Mettl8, Mettl9, Mex3a, Mfap1a, Mfap1b, Mfap3, Mff, Mfge8, Mfsd1, Mgarp, Mgat4b, Mgat5b,
Mgl2, Mgll, Micall1, Micos13, Micu1, Micu2, Mid1, Mien1, Mier1, Mier2, Miga1, Miga2, Miip, Mims1, Mindy3, Mink1, Mis18a, Mis18bp1, Mkks, Mkrn1, Mkrn2, Mkx, Mlf1, Mllt1, Mlycd,
Mmab, Mmachc, Mmadhc, Mmp24, Mmp25, Mmp28, Mms22l, Mmut, Mnat1, Mnd1, Mns1, Moap1, Mob3b, Mocs2, Mogs, Mon1a, Mon1b, Morc2a, Morf4l1, Morn1, Morn2, Morn5, Mosmo, Mpc2, Mphosph9,
Mplkip, Mpnd, Mprip, Mpv17l, Mpzl1, Mras, Mrgbp, Mri1, Mrm2, Mrm3, Mroh1, Mrpl13, Mrpl14, Mrpl15, Mrpl16, Mrpl19, Mrpl20, Mrpl21, Mrpl3, Mrpl33, Mrpl35, Mrpl39, Mrpl44, Mrpl47, Mrpl48
